Organism: Homo sapiens
Source: Enrichr library Rummagene signatures
Set type: gene sets mined from supplementary tables of open-access papers
Resource: https://rummagene.com/

Labelled up (63):
SLC9A1, CACHD1, SLC2A3, DDI2, CHRNE, SLC25A42, SLC25A38, CHRNA9, SLC10A6, SLC26A2, GABRP, SLC16A4, SLCO5A1, PKD1L2, GDA, GRID2, CACNA1H, SLC25A23, FTHL17, SLC26A1, SLC2A14, KCNJ14, SLC2A1, RGN, PKD2L2,
FTH1, SLC1A5, ABCC1, SLC31A1, GDAP1, ERG, CHRNG, SHROOM2, ITPR2, SLC12A6, ATP7A, DMAC2L, SLC25A19, SLC16A14, FTH1P19, SLC6A9, AKT1, SPATA21, SLC39A6, SLC25A28, ATOX1, SLC26A3, BNC1, SLC16A10, ATP1B1,
OAT, KCNC3, ELK1, SLC16A13, ATP10B, SHROOM4, SLC25A33, ATP1B2, SLC4A7, ABCC2, CAPSL, KCTD6, SLC25A35

Set: PMC3564263-msb201265-s8.xls-Up-regulated genes-Ion Transport
Study: PMC3564263
